# GIGYF2

Organism: Homo sapiens
Source: miEAA, NPInter mature

microRNAs (28):
hsa-miR-1264 hsa-miR-129-5p hsa-miR-144-3p hsa-miR-148a-3p hsa-miR-151a-3p hsa-miR-18b-5p hsa-miR-200b-3p hsa-miR-200c-3p hsa-miR-217-5p hsa-miR-30a-3p hsa-miR-30b-3p hsa-miR-30c-1-3p hsa-miR-30d-3p hsa-miR-30e-3p hsa-miR-3128 hsa-miR-330-3p hsa-miR-339-3p hsa-miR-412-3p hsa-miR-429 hsa-miR-455-3p hsa-miR-505-3p hsa-miR-509-3p hsa-miR-520d-3p hsa-miR-524-3p hsa-miR-561-3p
hsa-miR-582-3p hsa-miR-641 hsa-miR-642a-5p
